# absent lymph node germinal center

Organism: Mus musculus (genes given as human orthologs)
Source: Harmonizome dataset MPO Gene-Phenotype Associations
Set type: phenotype
Association: gene-phenotype associations from phenotyping studies of knockout mice
Measurement: association by various assays depending on phenotype

absence of the area of the lymph node secondary follicle where antigen-activated B-cell blasts are stimulated by antigens and proliferate, with the immunoglobulin genes undergoing somatic hypermutation, before the cells migrate away as plasma cells or memory cells (Mammalian Phenotype Ontology, MP_0008523)

Genes (8):
UNC13D, CD40LG, TRAF2, POU2AF1, BCL6, IRF4, NFKB2, TNF

Link: http://www.informatics.jax.org/searches/Phat.cgi?id=MP:0008523
